Organism: Homo sapiens
Source: Harmonizome dataset Pathway Commons Protein-Protein Interactions
Set type: interacting protein
Association: protein-protein associations from low-throughput or high-throughput protein-protein interaction data
Measurement: association by data aggregation

Genes (55):
YWHAE PRKCG NTRK2 BDNF GRB2 CCT3 SHC1 ERBB2 MASP1 AKT1 RRAS2 PRKD3 ARHGAP32 NRAS KIT KRAS PDGFB RAB11B TUBA1A MRAS PDGFRB UBASH3B HRAS VEGFA PRKCI
MET PRKCQ PRKCA PRKCE YWHAZ EGFR PRKCD YWHAQ PRKCH NGF POTEKP RRAS KDR PRKD1 NTRK1 FLT1 PRKD2 ANXA2 AKT2 PDGFRA PRKCZ MAPK1 AKT3 MAPK3 ACTBL2
NTRK3 ERRFI1 PDGFA RERG PRKCB

Gene list: SHC2
SHC (Src homology 2 domain containing) transforming protein 2.  (NCBI Entrez Gene Database, 25759)
Link: http://www.ncbi.nlm.nih.gov/gene/25759
